Organism: Homo sapiens
Source: Enrichr library Rummagene kinases
Set type: gene sets mined from supplementary tables of open-access papers
Resource: https://rummagene.com/

Genes (76):
ABL1, AFF2, AKT1, AKT2, APC, ARID1A, ASXL1, ATAD2, ATM, ATRX, BCL6, BRCA1, BRCA2, BTRC, CD33, CREBBP, DNM2, FBXW7, FGFR3, GNAS, GOPC, KMT2C, MAP3K19, MAP3K4, MAP3K9,
NUDT2, OMA1, PTCH1, RTL3, SIGLEC6, SNTG2, XPO1, XPO5, XRCC5, XRN2, YME1L1, ZBBX, ZBTB22, ZC3H11A, ZC3H11B, ZC3H14, ZC3H6, ZC3H7B, ZDHHC22, ZFHX3, ZFHX4, ZFP82, ZKSCAN7, ZMYM1, ZNF117,
ZNF121, ZNF180, ZNF182, ZNF185, ZNF189, ZNF207, ZNF221, ZNF24, ZNF284, ZNF365, ZNF490, ZNF518A, ZNF583, ZNF595, ZNF629, ZNF708, ZNF716, ZNF718, ZNF726, ZNF728, ZNF732, ZNF831, ZNF852, ZNF878, ZNF90,
ZSCAN18

Gene list: PMC4070589-NIHMS573166-supplement-1.pdf-47-WNK3 WNK3
Study: PMC4070589
